Organism: Drosophila melanogaster
Source: Alliance of Genome Resources curated wild-type expression

Genes expressed here (2):
- Con (Connectin): (embryonic stage, immunohistochemistry) PMID:1505024; (embryonic stage, RNA in situ) PMID:1505024
- slou (slouch): (embryonic stage, immunohistochemistry) PMID:1980118

Structure: muscle cell of abdominal 1 dorsal transverse muscle 1
Any muscle cell (FBbt:00005074) that is part of some abdominal 1 dorsal transverse muscle 1 (FBbt:00058493).
Identifier: FBbt:00000673
Synonyms: A1 DT1 cell
Parent terms: is a muscle cell of A1-7 dorsal transverse muscle 1; is a abdominal 1 transverse muscle cell; part of abdominal 1 dorsal transverse muscle 1
